microcephalic osteodysplastic primordial dwarfism type II
Homo sapiens, DISEASES (Jensen lab), knowledge channel; confidence from 1 to 5

An osteochondrodysplasia that is a form of microcephalic osteodysplastic primordial dwarfism that has material basis in homozygous or compound heterozygous mutation in the PCNT gene, encoding pericentrin, on chromosome 21q22. It is characterized by intrauterine growth retardation, severe proportionate short stature, and microcephaly.

Identifier: DOID:0060609
Synonyms: Majewski osteodysplastic primordial dwarfism type II; microcephalic osteodysplastic primordial dwarfism, type 2; microcephalic osteodysplastic primordial dwarfism with tooth abnormalities; MOPD2; MOPD II; MOPDII
Parent terms: is a autosomal recessive disease; is a Microcephalic Osteodysplastic Primordial Dwarfism

Genes annotated directly (1):
- PCNT (pericentrin): confidence 5, MedlinePlus
